negative regulation of rRNA processing
Danio rerio, Gene Ontology annotations

Any process that stops, prevents, or reduces the frequency, rate or extent of rRNA processing.

Identifier: GO:2000233
Parent terms: is a negative regulation of gene expression; is a negative regulation of RNA metabolic process; is a negative regulation of ribosome biogenesis; is a regulation of rRNA processing
Regulates: negatively regulates rRNA processing
Aspect: biological process
Evidence codes: ISS sequence or structural similarity

Genes annotated directly (1):
- kat2b (lysine acetyltransferase 2B): involved in, ISS
